Organism: Homo sapiens
Source: Harmonizome dataset NURSA Protein Complexes
Set type: protein complex
Association: protein-protein complex associations by identification of protein in complex recovered using IP-MS
Measurement: protein complex by immuno-precipitation followed by mass spectrometry

Genes (95):
- ACTG2 (actin gamma 2, smooth muscle)
- EEF1A2 (eukaryotic translation elongation factor 1 alpha 2)
- RUVBL2 (RuvB like AAA ATPase 2)
- SFPQ (splicing factor proline and glutamine rich)
- NPM1 (nucleophosmin 1)
- TUBB4B (tubulin beta 4B class IVb)
- HSP90AA1 (heat shock protein 90 alpha family class A member 1)
- PCMT1 (protein-L-isoaspartate (D-aspartate) O-methyltransferase)
- GAPDH (glyceraldehyde-3-phosphate dehydrogenase)
- SEC16A (SEC16 homolog A, endoplasmic reticulum export factor)
- RUVBL1 (RuvB like AAA ATPase 1)
- HCFC1 (host cell factor C1)
- RFC4 (replication factor C subunit 4)
- DDX17 (DEAD-box helicase 17)
- GAPVD1 (GTPase activating protein and VPS9 domains 1)
- HSPA2 (heat shock protein family A (Hsp70) member 2)
- YWHAG (tyrosine 3-monooxygenase/tryptophan 5-monooxygenase activation protein gamma)
- PCBP2 (poly(rC) binding protein 2)
- AHCY (adenosylhomocysteinase)
- TUBA4A (tubulin alpha 4a)
- HNRNPA1 (heterogeneous nuclear ribonucleoprotein A1)
- TOP2A (DNA topoisomerase II alpha)
- TPI1 (triosephosphate isomerase 1)
- SRP14 (signal recognition particle 14)
- TUBA1C (tubulin alpha 1c)
- PKM (pyruvate kinase M1/2)
- SAR1A (secretion associated Ras related GTPase 1A)
- SF3B6 (splicing factor 3b subunit 6)
- HSPA5 (heat shock protein family A (Hsp70) member 5)
- DDX5 (DEAD-box helicase 5)
- ALDOA (aldolase, fructose-bisphosphate A)
- EEF1A1 (eukaryotic translation elongation factor 1 alpha 1)
- HSP90AB1 (heat shock protein 90 alpha family class B member 1)
- CBR1 (carbonyl reductase 1)
- SNRPN (small nuclear ribonucleoprotein polypeptide N)
- ATXN1L (ataxin 1 like)
- NUCLEOLIN (nucleolin multifunctional protein)
- HSPA8 (heat shock protein family A (Hsp70) member 8)
- PRDX1 (peroxiredoxin 1)
- CCT2 (chaperonin containing TCP1 subunit 2)
- CCT3 (chaperonin containing TCP1 subunit 3)
- ENO1 (enolase 1)
- POLDIP3 (DNA polymerase delta interacting protein 3)
- PEBP1 (phosphatidylethanolamine binding protein 1)
- DARS1 (aspartyl-tRNA synthetase 1)
- EEF1D (eukaryotic translation elongation factor 1 delta)
- HNRNPH1 (heterogeneous nuclear ribonucleoprotein H1)
- SF3B2 (splicing factor 3b subunit 2)
- SNRPD3 (small nuclear ribonucleoprotein D3 polypeptide)
- SF3B1 (splicing factor 3b subunit 1)
- VIM (vimentin)
- TPR (translocated promoter region, nuclear basket protein)
- TUBB7P (tubulin beta 7 pseudogene)
- MAP4K4 (mitogen-activated protein kinase kinase kinase kinase 4)
- RBBP4 (RB binding protein 4, chromatin remodeling factor)
- TCP1 (t-complex 1)
- EPS15 (epidermal growth factor receptor pathway substrate 15)
- PHGDH (phosphoglycerate dehydrogenase)
- RBBP7 (RB binding protein 7, chromatin remodeling factor)
- TUBB2A (tubulin beta 2A class IIa)
- ARF3 (ARF GTPase 3)
- ANXA1 (annexin A1)
- TPM4 (tropomyosin 4)
- TUBA3E (tubulin alpha 3e)
- WTAP (WT1 associated protein)
- TUBB (tubulin beta class I)
- CRBN (cereblon)
- SRRM2 (serine/arginine repetitive matrix 2)
- HSPA6 (heat shock protein family A (Hsp70) member 6)
- HSPA1L (heat shock protein family A (Hsp70) member 1 like)
- PRDX6 (peroxiredoxin 6)
- KDM1A (lysine demethylase 1A)
- HNRNPU (heterogeneous nuclear ribonucleoprotein U)
- STIP1 (stress induced phosphoprotein 1)
- RFC5 (replication factor C subunit 5)
- ACTBL2 (actin beta like 2)
- TUBB6 (tubulin beta 6 class V)
- HNRNPD (heterogeneous nuclear ribonucleoprotein D)
- ARL1 (ARF like GTPase 1)
- CPAP (centrosome assembly and centriole elongation protein)
- LDHA (lactate dehydrogenase A)
- HNRNPA2B1 (heterogeneous nuclear ribonucleoprotein A2/B1)
- ACTG1 (actin gamma 1)
- EEF1G (eukaryotic translation elongation factor 1 gamma)
- RPS3 (ribosomal protein S3)
- GLO1 (glyoxalase I)
- HSPB1 (heat shock protein family B (small) member 1)
- GSE1 (Gse1 coiled-coil protein)
- NUMA1 (nuclear mitotic apparatus protein 1)
- NDRG1 (N-myc downstream regulated 1)
- TPM3 (tropomyosin 3)
- MYH9 (myosin heavy chain 9)
- SF3A1 (splicing factor 3a subunit 1)
- SF3B3 (splicing factor 3b subunit 3)
- HSPA1B (heat shock protein family A (Hsp70) member 1B)

Gene list: BL8550 (ITPR1)
